Gene list: 3-hydroxy-3-methylglutaryl-CoA synthase deficiency ORPHA:35701
Species: Homo sapiens
Database: Enrichr library Orphanet Augmented 2021
Set type: genes associated with a disease
Resource: http://www.orphadata.org/

Genes (101):
- TTR (transthyretin)
- UGT2A3 (UDP glucuronosyltransferase family 2 member A3)
- HABP2 (hyaluronan binding protein 2)
- ELF3 (E74 like ETS transcription factor 3)
- CYP2C18 (cytochrome P450 family 2 subfamily C member 18)
- PRAP1 (proline rich acidic protein 1)
- UGT2B7 (UDP glucuronosyltransferase family 2 member B7)
- UGT2B15 (UDP glucuronosyltransferase family 2 member B15)
- AFM (afamin)
- APOC3 (apolipoprotein C3)
- SGK2 (serum/glucocorticoid regulated kinase 2)
- C3orf85 (chromosome 3 open reading frame 85)
- GBA3 (glucosylceramidase beta 3 (gene/pseudogene))
- AZGP1P1 (AZGP1 pseudogene 1)
- AGXT2 (alanine--glyoxylate aminotransferase 2)
- TMEM82 (transmembrane protein 82)
- ENTPD8 (ectonucleoside triphosphate diphosphohydrolase 8)
- OTC (ornithine transcarbamylase)
- FOLH1B (folate hydrolase 1B (pseudogene))
- PRR15L (proline rich 15 like)
- KIF12 (kinesin family member 12)
- NR1H4 (nuclear receptor subfamily 1 group H member 4)
- TM4SF5 (transmembrane 4 L six family member 5)
- ADH1A (alcohol dehydrogenase 1A (class I), alpha polypeptide)
- SERPINA6 (serpin family A member 6)
- ACE2 (angiotensin converting enzyme 2)
- CLDN3 (claudin 3)
- HAO2 (hydroxyacid oxidase 2)
- MTND4P20 (MT-ND4 pseudogene 20)
- C8A (complement C8 alpha chain)
- CBLC (Cbl proto-oncogene C)
- UGT2B10 (UDP glucuronosyltransferase family 2 member B10)
- TFF3 (trefoil factor 3)
- ALDOB (aldolase, fructose-bisphosphate B)
- MOGAT2 (monoacylglycerol O-acyltransferase 2)
- GPX2 (glutathione peroxidase 2)
- UGT1A4 (UDP glucuronosyltransferase family 1 member A4)
- RAB17 (RAB17, member RAS oncogene family)
- GJB1 (gap junction protein beta 1)
- HNF4A (hepatocyte nuclear factor 4 alpha)
- ASPG (asparaginase)
- RNF186 (ring finger protein 186)
- UNC93A (unc-93 homolog A)
- PLA2G2A (phospholipase A2 group IIA)
- STARD10 (StAR related lipid transfer domain containing 10)
- NAT2 (N-acetyltransferase 2)
- DDC (dopa decarboxylase)
- PLA2G12B (phospholipase A2 group XIIB)
- ABCG8 (ATP binding cassette subfamily G member 8)
- GOLT1A (golgi transport 1A)
- SLC2A2 (solute carrier family 2 member 2)
- SLC39A5 (solute carrier family 39 member 5)
- IRF6 (interferon regulatory factor 6)
- GUCA2B (guanylate cyclase activator 2B)
- SERPINA4 (serpin family A member 4)
- SELENOP (selenoprotein P)
- CYP2C9 (cytochrome P450 family 2 subfamily C member 9)
- CYP2J2 (cytochrome P450 family 2 subfamily J member 2)
- C1orf210 (chromosome 1 open reading frame 210)
- SLC5A1 (solute carrier family 5 member 1)
- GLOD5 (glyoxalase domain containing 5)
- SLC28A1 (solute carrier family 28 member 1)
- LAD1 (ladinin 1)
- GSTA2 (glutathione S-transferase alpha 2)
- ABCC6P1 (ATP binding cassette subfamily C member 6 pseudogene 1)
- ADH1C (alcohol dehydrogenase 1C (class I), gamma polypeptide)
- FABP1 (fatty acid binding protein 1)
- ERBB3 (erb-b2 receptor tyrosine kinase 3)
- ADH6 (alcohol dehydrogenase 6 (class V))
- NR0B2 (nuclear receptor subfamily 0 group B member 2)
- SLC13A2 (solute carrier family 13 member 2)
- C6 (complement C6)
- SOWAHB (sosondowah ankyrin repeat domain family member B)
- PCK1 (phosphoenolpyruvate carboxykinase 1)
- UGT1A6 (UDP glucuronosyltransferase family 1 member A6)
- LRRC31 (leucine rich repeat containing 31)
- TMPRSS2 (transmembrane serine protease 2)
- RNF128 (ring finger protein 128)
- AZGP1 (alpha-2-glycoprotein 1, zinc-binding)
- GC (GC vitamin D binding protein)
- UGT2B4 (UDP glucuronosyltransferase family 2 member B4)
- TSPAN8 (tetraspanin 8)
- TMEM238L (transmembrane protein 238 like)
- UGT1A3 (UDP glucuronosyltransferase family 1 member A3)
- SLC17A4 (solute carrier family 17 member 4)
- SLC44A4 (solute carrier family 44 member 4)
- HGD (homogentisate 1,2-dioxygenase)
- ENTPD5 (ectonucleoside triphosphate diphosphohydrolase 5)
- GIPC2 (GIPC PDZ domain containing family member 2)
- EPS8L3 (EPS8 signaling adaptor L3)
- HNF1A (HNF1 homeobox A)
- MYH14 (myosin heavy chain 14)
- C11orf52 (chromosome 11 open reading frame 52)
- CLRN3 (clarin 3)
- UGT1A9 (UDP glucuronosyltransferase family 1 member A9)
- HMGCS2 (3-hydroxy-3-methylglutaryl-CoA synthase 2)
- A1CF (APOBEC1 complementation factor)
- IHH (Indian hedgehog signaling molecule)
- GSTA1 (glutathione S-transferase alpha 1)
- TM4SF4 (transmembrane 4 L six family member 4)
- CYP2C19 (cytochrome P450 family 2 subfamily C member 19)
